Phenotype: normal mitotic G1/S phase transition
Species: Schizosaccharomyces pombe
Database: PomBase single-locus phenotype annotations
Description: A cellular process phenotype in which the G1/S transition of the mitotic cell cycle is normal.
Identifier: FYPO:0001761
Synonyms: normal cell cycle progression through mitotic G1/S phase transition; normal G1/S phase transition during mitotic cell cycle; normal mitotic G1/S phase transition during vegetative growth
Parent terms: is a normal mitotic cell cycle process

Genes whose perturbation gives this phenotype (4):
- asf1 (histone H3-H4 chaperone Asf1): asf1-33 (amino_acid_mutation, Not assayed or wild type, Flow cytometry data) PMID:22291963
- dis2 (type 1 serine/threonine-protein phosphatase catalytic subunit Dis2): dis2-11 (amino_acid_mutation, Not assayed or wild type, Flow cytometry data) PMID:1944266
- dis3 (3'-5' exoribonuclease subunit Dis3): dis3-54 (amino_acid_mutation, Not assayed or wild type, Flow cytometry data) PMID:1944266
- top3 (DNA topoisomerase III): top3-134 (unknown, Not assayed or wild type, Flow cytometry data) PMID:15340008
